# MTMR10

Organism: Homo sapiens
Source: miEAA, NPInter mature

microRNAs (77):
- hsa-miR-205-3p
- hsa-miR-653-5p
- hsa-miR-765
- hsa-miR-4288
- hsa-miR-501-3p
- hsa-miR-432-3p
- hsa-miR-7-1-3p
- hsa-miR-425-3p
- hsa-miR-424-3p
- hsa-miR-29b-2-5p
- hsa-miR-1294
- hsa-miR-651-5p
- hsa-miR-1255b-5p
- hsa-miR-23b-3p
- hsa-miR-4282
- hsa-miR-3192-5p
- hsa-miR-646
- hsa-miR-518e-3p
- hsa-miR-1255a
- hsa-miR-338-3p
- hsa-miR-181c-3p
- hsa-miR-551b-3p
- hsa-miR-3120-3p
- hsa-miR-497-3p
- hsa-miR-429
- hsa-miR-624-3p
- hsa-miR-181a-3p
- hsa-miR-548l
- hsa-miR-298
- hsa-miR-632
- hsa-miR-16-1-3p
- hsa-miR-181a-2-3p
- hsa-miR-29b-1-5p
- hsa-miR-509-3p
- hsa-miR-503-5p
- hsa-miR-374a-3p
- hsa-miR-3148
- hsa-miR-545-3p
- hsa-miR-502-3p
- hsa-miR-4271
- hsa-miR-200c-3p
- hsa-miR-130a-3p
- hsa-miR-590-3p
- hsa-miR-361-3p
- hsa-miR-132-3p
- hsa-miR-661
- hsa-miR-656-3p
- hsa-miR-181d-5p
- hsa-miR-15b-3p
- hsa-miR-1267
- hsa-miR-888-3p
- hsa-miR-23c
- hsa-miR-195-3p
- hsa-miR-509-3-5p
- hsa-miR-15a-3p
- hsa-miR-1184
- hsa-miR-181b-5p
- hsa-miR-587
- hsa-miR-212-3p
- hsa-miR-491-3p
- hsa-miR-513a-3p
- hsa-miR-520a-3p
- hsa-miR-185-3p
- hsa-miR-219a-2-3p
- hsa-miR-4307
- hsa-miR-370-3p
- hsa-miR-335-3p
- hsa-miR-200b-3p
- hsa-miR-525-3p
- hsa-miR-1208
- hsa-miR-4262
- hsa-miR-3118
- hsa-miR-134-5p
- hsa-miR-3163
- hsa-miR-23a-3p
- hsa-miR-4328
- hsa-miR-145-3p
